Organism: Canis lupus familiaris
Source: Gene Ontology annotations
Aspect: biological process
Evidence codes: IEA electronic annotation

Genes annotated directly (3):
- DUSP15 (dual specificity phosphatase 15): involved in, IEA
- OPALIN (oligodendrocytic myelin paranodal and inner loop protein): involved in, IEA
- SLC45A3 (solute carrier family 45 member 3): involved in, IEA

Further genes annotated to more specific terms (8):
DAAM2 HES5 IL34 NOTCH1 QKI TMEM98 TNFRSF1B ZNF365

GO term: regulation of oligodendrocyte differentiation
Any process that modulates the frequency, rate or extent of oligodendrocyte differentiation.
Identifier: GO:0048713
Parent terms: is a regulation of glial cell differentiation
Regulates: regulates oligodendrocyte differentiation
Child terms with annotated genes: positive regulation of oligodendrocyte differentiation (4); negative regulation of oligodendrocyte differentiation (4)
